Organism: Mus musculus (genes given as human orthologs)
Source: Harmonizome dataset MPO Gene-Phenotype Associations
Set type: phenotype
Association: gene-phenotype associations from phenotyping studies of knockout mice
Measurement: association by various assays depending on phenotype

Genes (23):
SLC5A2, GNA11, VDR, TRPV5, SLC34A2, UMOD, FAM20C, GNAS, PHEX, ENPP1, KCNK1, GPC5, MEN1, CYP27B1, CASR, GCM2, CSF1, SLC34A1, NHERF1, FGF23, PCMT1, JAK1, TRAF6

Gene set: decreased circulating phosphate level
Link: http://www.informatics.jax.org/searches/Phat.cgi?id=MP:0000198
